Neuroticism
Homo sapiens, Harmonizome dataset DisGeNET Gene-Disease Associations

disease cluster belonging to disease group psych (Genetic Association Database)

Link: https://www.disgenet.org/browser/0/1/0/C1842981
Set type: disease
Association: gene-disease associations curated from genetic association studies
Measurement: genetic association by data aggregation from genome-wide association and other genetic association studies

Genes (134):
PRKAR1A, ABO, CLU, FKBP5, OPRM1, SLC6A4, CCHCR1, MFHAS1, GAD2, MTHFR, PRB1, COMT, IFNG, LMO4, AZU1, ANKK1, PDE4D, CNTNAP2, IL5, TPH2, L1CAM, MDGA2, NOS1, DRD4, DYRK1A,
SOSTDC1, CRHR1, CASR, CYP2A6, L3MBTL2, MAOA, LTA, RPS29, KANSL1, BDNF, MTA2, ARSI, SELENBP1, DTNBP1, GRIN2B, BPNT2, SNAP25, OXTR, H2BC9, CRP, ITGAM, RET, MMP9, MAGI1, LCE3C,
WSCD2, IL2, MSRA, ASH1L, ACE, LXN, PRAG1, PRL, NF2, SPG7, TRIM13, MCPH1, CCDC6, IL13, MTCL1, BLK, TNF, NPY, DNAH8, CHRNA7, SLC6A3, CHRNA3, SPDEF, TMPRSS9, KLHL2,
AR, GYPA, CHRNA5, PENK, CSTB, SHBG, F9, TACC2, GABRA6, NR3C2, HSD11B1, TCN1, ASCL1, NKAIN2, CHST3, CDH13, DRD3, KRT7, CXADR, GPC6, IL6, CDK6, NRG1, DRD1, CD38,
PCDH15, ITK, MPO, APOE, TAL1, LRRC57, XBP1, PTCH1, ADSL, MCIDAS, IL10, HTR1A, CAD, IL4, ATP7A, OXT, ARR3, TFPI, SCLY, NR1I3, DBH, PNN, GRM7, AVPR1A, DRD2,
CNR1, RXRG, CDH23, SRPX, XKR6, TAS2R38, SNCA, P2RX7, PTPN12
